microRNA set: lung saccule development
Species: Homo sapiens
Database: miEAA, miRPathDB GO Biological process mature

microRNAs (4):
hsa-miR-6835-3p hsa-miR-203a-3p hsa-miR-200b-3p hsa-miR-6732-5p
